Buchnera aphidicola BCc: curated Gene Ontology annotations
Source: UniProt-GOA
Evidence codes: ISS sequence or structural similarity

transaldolase activity (molecular function, GO:0004801)
- tal (Transaldolase): enables, ISS
